P4ha2
Mus musculus, miEAA, miRTarBase mature

microRNAs (2):
- mmu-miR-30e-5p
- mmu-miR-9-5p
